# oxidoreductase activity

Organism: Aspergillus nidulans FGSC A4
Source: Gene Ontology annotations
Aspect: molecular function
Further genes annotated only to more specific terms: 556
Evidence codes: IBA biological aspect of ancestor; IEA electronic annotation; IMP mutant phenotype

Catalysis of an oxidation-reduction (redox) reaction, a reversible chemical reaction in which the oxidation state of an atom or atoms within a molecule is altered. One substrate acts as a hydrogen or electron donor and becomes oxidized, while the other acts as hydrogen or electron acceptor and becomes reduced.

Genes annotated directly (1):
- tdiC: enables, IMP (part of terrequinone A biosynthetic process) PMID:17704773; IBA

Genes annotated directly: enables, IEA (335):
apdE, ANIA_10887, ANIA_00338, hem14, ANIA_04301, ANIA_08579, ANIA_08218, ANIA_04421, ANIA_07141, ANIA_08406, ANIA_02198, ANIA_08349, ANIA_01541, ANIA_07517, ANIA_01882, AN2882, ANIA_03291, ANIA_11191, ANIA_08131, ANIA_00394, ANIA_06717, ANIA_06108, aof2, ANIA_02030, ANIA_05025,
ANIA_11030, ANIA_05178, ANIA_04906, ANIA_02916, ANIA_05986, ANIA_07662, ANIA_06431, ANIA_00330, ANIA_06400, ANIA_05457, ANIA_10081, ANIA_03995, ANIA_05234, ANIA_05355, ANIA_10011, ANIA_03605, ANIA_06485, ANIA_08750, ANIA_03973, ANIA_03522, ANIA_01835, ANID_20005, ANIA_10430, ANIA_03887, ANIA_00403,
ANIA_03273, ANIA_10481, ANIA_06484, ANIA_06787, ANIA_09366, ANIA_02158, nfr1, ANIA_05031, ANIA_06753, ANIA_02799, ANIA_06647, ANIA_03591, ANIA_06386, ANIA_08628, ANIA_09034, ANIA_09388, ANIA_08020, pst2, ANIA_10602, ANIA_08744, ANIA_07600, ANIA_08419, ANIA_10024, ANIA_08360, ANIA_04186,
ANIA_03596, ANIA_02860, ANIA_01088, ANIA_03849, ANIA_02350, ANIA_04363, ANIA_11177, ANIA_06746, ANIA_10938, xdhA, ANIA_03119, ANIA_10793, ANIA_03759, ANIA_08354, ANIA_00824, ANIA_06835, ANIA_04336, ANIA_09375, ANIA_02040, ANIA_00942, ANIA_10223, AN2815, ANIA_08036, ANIA_08123, orsC,
ANIA_01312, ANIA_02042, mdpL, ANIA_01689, ANIA_09384, ANIA_05838, ANIA_04829, ANIA_09210, ANIA_08764, ANIA_08435, ANIA_10499, ANIA_10893, ANIA_05354, xyrA, ANIA_08058, ANIA_05146, ANIA_06394, ANIA_03205, ANIA_00836, osm1, cprA, apdG, ANIA_10947, glr1, ANIA_00215,
apdC, ANIA_01318, ANIA_05134, alcA, ANIA_05257, ANIA_00158, ANIA_08449, ANIA_07518, frdA, ANIA_02566, ANIA_03901, gcy1, ANIA_04054, ANIA_03027, ANIA_08552, ANIA_00377, ANIA_11090, ANIA_07809, ANIA_02037, ANIA_03612, ANIA_07984, ANIA_06936, ANIA_10704, ANIA_05228, afoG,
ANIA_09037, ANIA_01794, ipnA, ANIA_07621, ANIA_04288, gdhA, ANIA_02698, ANIA_09198, ANIA_01868, ANIA_00067, ANIA_03030, trr1, ANIA_03298, ANIA_11049, ANIA_07981, ANIA_01430, mcr1, ANIA_03573, ANIA_06442, ANIA_00740, ANIA_02061, ANIA_07636, ANIA_10358, ANIA_03873, ANIA_01030,
ANIA_10476, ANIA_05846, ANIA_03687, ANIA_02666, ANIA_08525, ANIA_10667, ANIA_05028, xanB, ANIA_07633, ANIA_01548, ANIA_02351, ANIA_06453, ANIA_07131, ANIA_06636, ANIA_06439, ivoB, ANIA_09005, ANIA_07238, ANIA_09308, ANIA_10821, ANIA_05842, alcB, ANIA_02561, ANIA_10641, ANIA_10098,
ANIA_00746, ANIA_08982, ANIA_01679, ANIA_07500, ppoA, ANIA_09288, ANIA_06963, ANIA_04114, gldB, ANIA_06215, ANIA_09181, ANIA_07568, ANIA_00774, ANIA_02590, prnC, orsE, ANIA_06739, ANIA_03633, ANIA_09303, ivoC, ANIA_07055, ANIA_07905, ANIA_02526, ANIA_05435, ANIA_02960,
ANIA_10930, ANIA_00195, ANIA_04831, ANIA_06023, ANIA_07632, ANIA_00443, ANIA_04126, adi1, ANIA_09315, ANIA_08346, ANIA_03829, ANIA_08910, ANIA_05270, ANIA_03339, ANIA_02343, fma-PKS, ANIA_05109, ANIA_07708, ANIA_10571, ANIA_04424, ANIA_03399, ANIA_10783, ANIA_04592, ANIA_10388, ANIA_06077,
ANIA_07315, sdh2, easB, ANIA_10703, ANIA_03976, ANIA_08657, ANIA_01853, ANIA_07387, ANIA_08309, ANIA_07194, ANIA_06167, ANIA_08815, akr1, ANIA_07793, hxnT, ANIA_04620, ANIA_03208, ANIA_07060, ANIA_04540, ANIA_00586, aldA, ANIA_02786, ANIA_02035, gliT, ANIA_02200,
ANIA_03570, ANIA_10768, ANIA_04198, ANIA_06791, ANIA_08330, ANIA_09023, ANIA_02515, cipB, alcC, ANIA_09457, ANIA_04145, ANIA_11094, ANIA_02678, ANIA_01886, ANIA_01597, ANIA_06499, ANIA_07268, ANIA_09053, ANIA_09014, ANIA_06096, ANIA_09401, ANIA_00773, ANIA_05311, ANIA_06028, ANIA_07954,
ANIA_10527, ANIA_07451, ANIA_10370, ANIA_10988, prxA, ANIA_08587, ANIA_00593, ANIA_01972, ANIA_10293, ANIA_00672, ANIA_08080, ANIA_05959, ANIA_04975, ANIA_06320, ANIA_05913, ANIA_01808, ANIA_09278, ANIA_02470, ANIA_02801, ANIA_09345, ANIA_04108, ANIA_09044, afoF, mpdA, ANIA_01187,
ANIA_03870, stcS, ANIA_08109, fhpA, ANIA_00024, ANIA_09313, ANIA_02110, ANIA_04111, ANIA_01890, mdpH-1

Genes annotated directly: enables, IBA; IEA (75):
alnC ANIA_00525 ANIA_00599 ANIA_00878 ANIA_00895 ANIA_00901 ANIA_01037 ANIA_01094 ANIA_01142 ANIA_01310 ANIA_01752 ANIA_02075 ANIA_02335 ANIA_02648 ANIA_02682 ANIA_03536 ANIA_03862 ANIA_03902 ANIA_04344 ANIA_05044 ANIA_05276 ANIA_05397 ANIA_05417 ANIA_05434 ANIA_05507
ANIA_06130 ANIA_06272 ANIA_06459 ANIA_06520 ANIA_06658 ANIA_06808 ANIA_06817 ANIA_06830 ANIA_07008 ANIA_07081 ANIA_07153 ANIA_07204 ANIA_07251 ANIA_07269 ANIA_07274 ANIA_07389 ANIA_07415 ANIA_07418 ANIA_08152 ANIA_08162 ANIA_08356 ANIA_08359 ANIA_08370 ANIA_08446 ANIA_08581
ANIA_08592 ANIA_08756 ANIA_08920 ANIA_08921 ANIA_09029 ANIA_09075 ANIA_09170 ANIA_10084 ANIA_10471 ANIA_10582 ANIA_10660 ANIA_10671 ANIA_10814 ANIA_10952 ANIA_11187 ANIA_11243 apdD asqH cbr1 hxA hxnS niaD niiA tah18 yA

Genes annotated directly: enables, IBA (113):
- ANIA_10787 (uncharacterized protein)
- ANIA_10435 (uncharacterized protein)
- ANIA_10624 (uncharacterized protein)
- stcN
- ANIA_10777 (glycosyltransferase family 1 protein)
- ANIA_03545 (uncharacterized protein)
- ANIA_03855 (NAD(P)H-dependent flavin oxidoreductase)
- ANIA_10559 (3-oxo-5-alpha-steroid 4-dehydrogenase family protein)
- ANIA_06655 (protein gudC)
- ANIA_04177 (SDR family oxidoreductase)
- ANIA_01938 (SDR family oxidoreductase)
- ANIA_07230 (cellobiose dehydrogenase cdh-1)
- ANIA_00623 (uncharacterized protein)
- ANIA_03524 (Gfo/Idh/MocA family protein)
- mdpC
- stcE
- ANIA_00618 (uncharacterized protein)
- ANIA_02039 (SDR family oxidoreductase)
- ANIA_02250 (uncharacterized protein)
- ANIA_08494 (ketopantoate reductase family protein)
- ANIA_05653 (putative short-chain dehydrogenase/reductase family protein)
- ANIA_09348 (GMC family oxidoreductase)
- ANIA_01300 (SDR family oxidoreductase)
- ANIA_03206 (GMC family oxidoreductase)
- ANIA_02393 (putative short chain oxidoreductase/dehydrogenase)
- ANIA_07214 (uncharacterized protein)
- ANIA_02038 (uncharacterized protein)
- ANIA_05289 (SDR family oxidoreductase)
- ANIA_01302 (SDR family oxidoreductase)
- ANIA_02389 (ketopantoate reductase family protein)
- ANIA_03234 (uncharacterized protein)
- ANIA_06659 (uncharacterized protein)
- ANIA_07832 (GMC family oxidoreductase)
- ANIA_00179 (oxidoreductase, short chain dehydrogenase/reductase family)
- ANIA_10399 (SDR family oxidoreductase)
- ANIA_07199 (MDR family NADP-dependent oxidoreductase)
- erg5 (C-22 sterol desaturase)
- rip1 (ubiquinol--cytochrome-c reductase catalytic subunit RIP1)
- ANIA_03960 (uncharacterized protein)
- ANIA_09284 (uncharacterized protein)
- ANIA_08718 (ketopantoate reductase family protein)
- ANIA_06445 (protein cicC)
- ANIA_10565 (SDR family NAD(P)-dependent oxidoreductase)
- ANIA_04811 (NAD(P)H-dependent flavin oxidoreductase)
- ANIA_00322 (uncharacterized protein)
- ANIA_02378 (putative NAD binding Rossmann fold oxidoreductase)
- ANIA_02704 (GMC family oxidoreductase)
- ANIA_09028 (SDR family oxidoreductase)
- ANIA_10931 (GMC family oxidoreductase)
- ANIA_02921 (SDR family oxidoreductase)
- ANIA_00023 (uncharacterized protein)
- ANIA_07900 (protein dbaF)
- ANIA_10126 (ketopantoate reductase family protein)
- ANIA_06602 (short chain dehydrogenase/reductase family protein)
- ANIA_08585 (putative short-chain dehydrogenase)
- ANIA_05700 (uncharacterized protein)
- ANIA_00574 (SDR family NAD(P)-dependent oxidoreductase)
- ANIA_00216 (uncharacterized protein)
- ANIA_10469 (oxidoreductase, short-chain dehydrogenase/reductase family)
- ANIA_04006 (GMC family oxidoreductase)
- ANIA_08642 (Gfo/Idh/MocA family protein)
- ANIA_08398 (SDR family NAD(P)-dependent oxidoreductase)
- COQ6
- xptC
- atnD
- ANIA_08299 (putative short-chain alcohol dehydrogenase)
- ANIA_09011 (GMC family oxidoreductase)
- ANIA_03229 (protein pkfF)
- ANIA_02469 (putative short chain dehydrogenase)
- ANIA_10888 (putative monooxygenase)
- ANIA_10464 (uncharacterized protein)
- ANIA_08163 (SDR family oxidoreductase)
- ANIA_07056 (GMC family oxidoreductase)
- ANIA_05984 (putative NAD binding Rossmann fold oxidoreductase)
- ANIA_00567 (GMC family oxidoreductase)
- ANIA_03531 (GMC family oxidoreductase)
- wA
- ANIA_03279 (SDR family oxidoreductase)
- ANIA_06745 (uncharacterized protein)
- ANIA_07353 (Gfo/Idh/MocA family protein)
- ANIA_04212 (GMC family oxidoreductase)
- ANIA_05425 (Gfo/Idh/MocA family protein)
- ANIA_07408 (uncharacterized protein)
- ANIA_01650 (uncharacterized protein)
- ANIA_02858 (Gfo/Idh/MocA family protein)
- ANIA_07267 (GMC family oxidoreductase)
- ANIA_11096 (uncharacterized protein)
- stcU
- ANIA_09032 (2,4,5-trihydroxytoluene oxygenase)
- ANIA_01429 (protein codA)
- ANIA_03564 (putative 3-hydroxyacyl-CoA dehydrogenase)
- ANIA_02013 (uncharacterized protein)
- ANIA_04371 (uncharacterized protein)
- ANIA_08155 (uncharacterized protein)
- ANIA_10271 (GILT family protein)
- ANIA_06314 (putative short-chain dehydrogenase/reductase family protein)
- ANIA_04002 (uncharacterized protein)
- ANIA_05854 (NAD(P)H-dependent flavin oxidoreductase)
- ANIA_07074 (SDR family NAD(P)-dependent oxidoreductase)
- ANIA_07999 (uncharacterized protein)
- ANIA_02835 (uncharacterized protein)
- ANIA_02175 (GMC family oxidoreductase)
- ANIA_08801 (NAD(P)H-dependent flavin oxidoreductase)
- ANIA_02369 (uncharacterized protein)
- ANIA_06031 (nitronate monooxygenase)
- ANIA_00102 (nitronate monooxygenase)
- ANIA_01763 (oxidoreductase, short-chain dehydrogenase/reductase family)
- ANIA_08329 (GMC family oxidoreductase)
- ANIA_08547 (protein gmcA)
- ANIA_06424 (uncharacterized protein)
- ANIA_03112 (protein ugmA)
- ANIA_08405 (putative isoamyl alcohol oxidase)
- ANIA_06532 (SDR family oxidoreductase)

Shown not to apply (1):
- ANIA_00303 (DUF1776 domain-containing protein): enables, IBA

Identifier: GO:0016491
Synonyms: redox activity
Parent terms: is a catalytic activity
Child terms with annotated genes: monooxygenase activity (235); steroid dehydrogenase activity (7); oxidoreductase activity, acting on CH-OH group of donors (251); oxidoreductase activity, acting on the CH-CH group of donors (54); oxidoreductase activity, acting on the CH-NH2 group of donors (19); oxidoreductase activity, acting on the CH-NH group of donors (33); oxidoreductase activity, acting on NAD(P)H (74); oxidoreductase activity, acting on other nitrogenous compounds as donors (9); oxidoreductase activity, acting on a sulfur group of donors (33); oxidoreductase activity, acting on a heme group of donors (7); oxidoreductase activity, acting on diphenols and related substances as donors (12); oxidoreductase activity, acting on peroxide as acceptor (29); oxidoreductase activity, acting on single donors with incorporation of molecular oxygen (39); oxidoreductase activity, acting on paired donors, with incorporation or reduction of molecular oxygen (236); oxidoreductase activity, acting on superoxide radicals as acceptor (4); oxidoreductase activity, acting on metal ions (12); oxidoreductase activity, acting on CH or CH2 groups (5); oxidoreductase activity, acting on iron-sulfur proteins as donors (2); oxidoreductase activity, acting on the aldehyde or oxo group of donors (56); oxidoreductase activity, acting on X-H and Y-H to form an X-Y bond (1); dioxygenase activity (79)
